GO term: transporter regulator activity
Species: Sus scrofa
Database: Gene Ontology annotations
Description: Binds to and modulates the activity of a transporter.
Identifier: GO:0141108
Parent terms: is a molecular function regulator activity
Child terms with annotated genes: channel regulator activity (116); transporter activator activity (19); transporter inhibitor activity (26)
Aspect: molecular function
Evidence codes: IBA biological aspect of ancestor; IEA electronic annotation

Genes annotated directly (4):
- SLC31A2 (solute carrier family 31 member 2): enables, IBA; IEA
- SNCA (synuclein alpha): enables, IEA
- ACTB (actin beta): enables, IEA
- HAMP (hepcidin antimicrobial peptide): enables, IEA

Further genes annotated to more specific terms (123):
- A0A4X1VA51
- A0A5G2QQF7
- ACE2 (angiotensin converting enzyme 2)
- ADRB2 (adrenoceptor beta 2)
- AKAP9 (A-kinase anchoring protein 9)
- AMIGO1 (adhesion molecule with Ig like domain 1)
- ARFGAP2 (ADP ribosylation factor GTPase activating protein 2)
- ATP1B1 (ATPase Na+/K+ transporting subunit beta 1)
- ATP1B2 (ATPase Na+/K+ transporting subunit beta 2)
- ATP2A2 (ATPase sarcoplasmic/endoplasmic reticulum Ca2+ transporting 2)
- BSND (barttin CLCNK type accessory subunit beta)
- CABP4 (calcium binding protein 4)
- CABP5 (calcium binding protein 5)
- CACHD1 (cache domain containing 1)
- CACNG1 (calcium voltage-gated channel auxiliary subunit gamma 1)
- CACNG2 (calcium voltage-gated channel auxiliary subunit gamma 2)
- CACNG3 (calcium voltage-gated channel auxiliary subunit gamma 3)
- CACNG4 (calcium voltage-gated channel auxiliary subunit gamma 4)
- CACNG5 (calcium voltage-gated channel auxiliary subunit gamma 5)
- CACNG6 (calcium voltage-gated channel auxiliary subunit gamma 6)
- CACNG7 (calcium voltage-gated channel auxiliary subunit gamma 7)
- CACNG8 (calcium voltage-gated channel auxiliary subunit gamma 8)
- CAV3 (caveolin 3)
- CDK5RAP1 (CDK5 regulatory subunit associated protein 1)
- CFTR (CF transmembrane conductance regulator)
- CLCN2 (chloride voltage-gated channel 2)
- CLTRN (collectrin, amino acid transport regulator)
- COMMD1 (copper metabolism domain containing 1)
- DPP10 (dipeptidyl peptidase like 10)
- DPP6 (dipeptidyl peptidase like 6)
- ENSA (endosulfine alpha)
- FGF11 (fibroblast growth factor 11)
- FGF12 (fibroblast growth factor 12)
- FGF13 (fibroblast growth factor 13)
- FGF14 (fibroblast growth factor 14)
- FKBP1B (FKBP prolyl isomerase 1B)
- FXYD1 (FXYD domain containing ion transport regulator 1)
- FXYD2 (FXYD domain containing ion transport regulator 2)
- FXYD3 (FXYD domain containing ion transport regulator 3)
- FXYD4 (FXYD domain containing ion transport regulator 4)
- FXYD5 (FXYD domain containing ion transport regulator 5)
- GEM (GTP binding protein overexpressed in skeletal muscle)
- GRM2 (glutamate metabotropic receptor 2)
- GRM3 (glutamate metabotropic receptor 3)
- HFE (homeostatic iron regulator)
- ITPR1 (inositol 1,4,5-trisphosphate receptor type 1)
- KCNAB1 (potassium voltage-gated channel subfamily A regulatory beta subunit 1)
- KCNAB3 (potassium voltage-gated channel subfamily A regulatory beta subunit 3)
- KCNB1 (potassium voltage-gated channel subfamily B member 1)
- KCNB2 (potassium voltage-gated channel subfamily B member 2)
- KCNE1 (potassium voltage-gated channel subfamily E regulatory subunit 1)
- KCNE2 (potassium voltage-gated channel subfamily E regulatory subunit 2)
- KCNE4 (potassium voltage-gated channel subfamily E regulatory subunit 4)
- KCNE5 (potassium voltage-gated channel subfamily E regulatory subunit 5)
- KCNF1 (potassium voltage-gated channel modifier subfamily F member 1)
- KCNG1 (potassium voltage-gated channel modifier subfamily G member 1)
- KCNG2 (potassium voltage-gated channel modifier subfamily G member 2)
- KCNG3 (potassium voltage-gated channel modifier subfamily G member 3)
- KCNG4 (potassium voltage-gated channel modifier subfamily G member 4)
- KCNIP1 (potassium voltage-gated channel interacting protein 1)
- KCNIP3 (potassium voltage-gated channel interacting protein 3)
- KCNMB1 (potassium calcium-activated channel subfamily M regulatory beta subunit 1)
- KCNMB2 (potassium calcium-activated channel subfamily M regulatory beta subunit 2)
- KCNMB3 (potassium calcium-activated channel subfamily M regulatory beta subunit 3)
- KCNMB4 (potassium calcium-activated channel subfamily M regulatory beta subunit 4)
- KCNS1 (potassium voltage-gated channel modifier subfamily S member 1)
- KCNS2 (potassium voltage-gated channel modifier subfamily S member 2)
- KCNV1 (potassium voltage-gated channel modifier subfamily V member 1)
- KCNV2 (potassium voltage-gated channel modifier subfamily V member 2)
- KDSR (3-ketodihydrosphingosine reductase)
- LAMP1 (lysosomal associated membrane protein 1)
- LAMP2 (lysosomal associated membrane protein 2)
- LRRC26 (leucine rich repeat containing 26)
- LRRC3 (leucine rich repeat containing 3)
- LRRC38 (leucine rich repeat containing 38)
- LRRC3C (leucine rich repeat containing 3C)
- LRRC52 (leucine rich repeat containing 52)
- LRRC55 (leucine rich repeat containing 55)
- LYNX1 (Ly6/neurotoxin 1)
- MCUB (mitochondrial calcium uniporter dominant negative subunit beta)
- NALF1 (NALCN channel auxiliary factor 1)
- NALF2 (NALCN channel auxiliary factor 2)
- NEDD4 (NEDD4 E3 ubiquitin protein ligase)
- NEDD4L (NEDD4 like E3 ubiquitin protein ligase)
- NRXN3 (neurexin 3)
- PACSIN3 (protein kinase C and casein kinase substrate in neurons 3)
- PCSK9 (proprotein convertase subtilisin/kexin type 9)
- PDZK1 (PDZ domain containing 1)
- PLN (phospholamban)
- PTPN3 (protein tyrosine phosphatase non-receptor type 3)
- RANGRF (RAN guanine nucleotide release factor)
- RASA3 (RAS p21 protein activator 3)
- REM1 (RRAD and GEM like GTPase 1)
- REM2 (RRAD and GEM like GTPase 2)
- RRAD (RRAD, Ras related glycolysis inhibitor and calcium channel regulator)
- SCN1B (sodium voltage-gated channel beta subunit 1)
- SCN2B (sodium voltage-gated channel beta subunit 2)
- SCN3B (sodium voltage-gated channel beta subunit 3)
- SCN4B (sodium voltage-gated channel beta subunit 4)
- SGK1 (serum/glucocorticoid regulated kinase 1)
- SGK3 (serum/glucocorticoid regulated kinase family member 3)
- SMDT1 (single-pass membrane protein with aspartate rich tail 1)
- SNF8 (SNF8 subunit of ESCRT-II)
- STAC (SH3 and cysteine rich domain)
- STAC3 (SH3 and cysteine rich domain 3)
- STIM1 (stromal interaction molecule 1)
- STIM2 (stromal interaction molecule 2)
- STIMATE (STIM activating enhancer)
- STING1 (stimulator of interferon response cGAMP interactor 1)
- STOM (stomatin)
- STOML3 (stomatin like 3)
- SUMO1 (small ubiquitin like modifier 1)
- TMC7 (transmembrane channel like 7)
- TMEM168 (transmembrane protein 168)
- TMPRSS3 (transmembrane serine protease 3)
- TNNI3 (troponin I3, cardiac type)
- TSPAN13 (tetraspanin 13)
- UNC93A (unc-93 homolog A)
- WNK1 (WNK lysine deficient protein kinase 1)
- WNK2 (WNK lysine deficient protein kinase 2)
- WNK3 (WNK lysine deficient protein kinase 3)
- WNK4 (WNK lysine deficient protein kinase 4)
- YWHAH (tyrosine 3-monooxygenase/tryptophan 5-monooxygenase activation protein eta)
